Organism: Homo sapiens
Source: Harmonizome dataset TargetScan Predicted Nonconserved microRNA Targets
Set type: microRNA
Association: target gene-microRNA associations predicted using nonconserved miRNA seed sequences
Measurement: association by computational motif search

Genes (556):
CLSPN BUD23 ANO9 ADGRD1 CTR9 TBCC GARIN6 NUDT7 GTF2IRD2 LILRB1 LINC02860 IP6K3 UGP2 TMEM26 ZNF684 ZNF423 TMEM209 ARF6 TNFRSF19 SLC25A13 GTF2IRD2B MED28 RAB37 SLC25A5 NFXL1
KCTD8 ERLIN2 NXN RIPK2 TP53TG3 CIMIP6 ARFIP1 UFSP2 MPC1 TP53TG3C TP53TG3B ZFP41 CRIPT NDUFA9 POFUT3 SH3GL2 KDM4E RNF139 TMEM200A MTMR8 EMP2 KRTAP4-4 COG8 STPG4 MTMR10
OPN3 BBS12 RAVER2 RIT1 PPP1R3F CCNJ SYNJ2BP ASCC3 ACLY MAP4K3 CELA1 ZNF470 MFF PTPRZ1 PIEZO2 SETD4 SLC6A5 SPEN RCOR3 DPYD SMC2 KATNBL1 LSM5 SCAMP1 TAF9B
PDF NUP35 SLC25A38 CD24 RNGTT ELP3 ASPG STYK1 ZNF554 ARHGEF2 RBM22 FAM153A WDR72 DDX23 AMER1 STK38L LYSMD4 FGF2 PPP2R5A NID1 POLR3F PRELID1 SNED1 ITPR2 MBL2
ZFP90 SELP ANKMY2 VPS8 HYOU1 IBTK CHRDL1 SLC4A2 TUBB3 ZNF551 SLC41A3 USP15 ORMDL1 ACBD3 TRIM48 ATP11B RIMKLA BAIAP2 TCIM CTNS CC2D2B NES LCOR SFTPB NUDT3
ENDOD1 ZNF641 CDKN2D GFOD1 SLC38A9 NAP1L1 SPDL1 FANCA C14orf39 RPS10-NUDT3 INHBA MAN1A1 FAM153CP ZBTB8B PLG TCEANC2 CRYBG1 FAM13A AMOTL1 IQCB1 LUZP4 TMEM207 GFRAL RMND5A TMEM221
MXRA5 TBX1 SLC35B2 AGAP9 DROSHA CEP44 VCP AADAT TRIM59 ACTMAP DICER1 PAQR3 CASC3 CEP152 ABCA13 NPIPA1 AHI1 AP5Z1 DDX18 CDC14A SLC36A3 ZPLD1 NPIPB3 RBPMS MSL3
MAVS UFC1 SPATC1L MRPS6 OR11A1 LY9 FST TTPA ACSL6 GMPR2 SELPLG RTKN2 MBOAT2 EDIL3 MEIG1 CYB561D1 SOX13 ABTB2 ARHGAP5 RASAL1 RHOC DNAJC25 PSTPIP2 PTPRD PSMB2
RADX CLCN6 HTRA3 THUMPD1 UBR7 KRT79 MYO5A ZC3HAV1 FAM76B CSTF3 MRPL19 SMAD5 SYN2 NSMCE2 KBTBD12 DDX46 LSM14A RNFT1 TIGD2 HSPA12A ZNF331 CAMK2D TDP2 CERT1 CDKL4
ZC3H12D UBE2G2 C1QTNF2 DMRT2 ZNF501 ADAMTS9 MTTP OGG1 GNE PCDHB7 N4BP2 GARIN3 TPST1 TRIM2 UBXN2B C10orf95 NNT SLC26A7 TRIM38 C6orf47 PNMA8B ID2 C20orf202 THUMPD3 PRRC2B
KDM4C CHRNE CLEC6A SERP1 COQ7 SDR39U1 AGMAT ZNF772 IL1RN CDK15 TBXT MAGEC1 AMPD2 SDC2 PFN2 SVIP BRD2 ACBD6 LRRFIP1 TOPORS MAPK10 PDCD2 LRRN3 ABCD3 MAML3
CALD1 PRKD3 OR13A1 HHAT NEU3 OCM2 TKTL2 NSUN4 GATB HIPK1 FDXACB1 PARP11 YAF2 CTDSPL2 CNTNAP3 MARCHF5 DLX2 CNTNAP3B ATP11C SQOR CC2D1B IDH1 AK4 RGS2 SPATS2
CCDC22 ADNP2 MMP20 OCM TRADD TRIM52 SYT15 MEF2A KRTAP3-3 MTHFD1L MYBL1 PAFAH2 CERS3 C10orf88 C22orf23 RNLS RIC1 AGAP7P COL22A1 LILRB2 ZNF106 RPL15 RABIF ATP9B MED13L
SLC9B1 RS1 ACTL10 SYT16 EPHA6 MAML2 SORCS1 ARHGAP19 AGAP6 PNMA1 PKP2 NXPH2 UBAC2 CLIC2 AGAP4 AGAP5 ZNF587 ASB14 HLA-DPA1 TGIF2 CTPS1 PPP1R26 SLC25A32 CRIM1 TSHZ3
MAP3K7 GPA33 AGAP11 LYSET TRIM40 CAPN7 ZNF521 CCDC144NL INA TOX3 PDE11A HACD3 ZNF625 TMEM67 SMYD1 TRIM67 ZFTA FLVCR1 ATP8A1 RHBDD1 ENPP1 KCND2 DYTN POLR1D TDRKH
KRTAP6-3 TUBGCP5 P2RX7 POLR2K CDK17 F7 SEPSECS TMEM41A ASGR1 SLC12A6 QSER1 HECW2 NLE1 FLI1 PDS5A RFWD3 SLC1A4 IL5 TOMM70 KRT20 SLC39A14 HAUS4 ATAD1 TOX4 POLD3
KBTBD11 GRIA4 AASDHPPT PTGS1 NFIB STAT5A EGF UBXN6 GRB10 TPRX1 BUB3 BCAP29 SYNPR RAB23 CD40LG HTT LILRB5 PIP4K2B NFATC2IP MSTN PAQR8 CCT6A ZMYM6 B3GALT2 MPZL1
CACNB1 PPP1R8 ZCCHC2 TOM1L1 TMEM107 SYNGR2 PDLIM3 PPP1R1A QKI RIN2 AWAT2 MMD CALML3 CCBE1 BECN1 EGLN3 TBC1D23 COG6 CAVIN1 RTL4 HLA-DOB DPY19L3 NIT1 RETREG1 PRXL2B
NCBP3 ARMC6 VAMP7 TRAM1 OSBPL1A PEX13 WDCP SNX3 KCNS2 COX11 KDELR2 RPGR ZHX1 UEVLD RGPD1 NHS RYR3 CAPN6 STKLD1 BRAP FEM1A MORN4 CENPV UBE2D4 CHORDC1
MAPRE2 FAM177B STS HBP1 NMNAT1 PLAG1 DEFB121 FANCM UNKL ANO3 TMEM164 ZNF721 CEACAM1 CEACAM5 NPL FRMPD2 SEMA6C PPP1R3C RAB8B SLC30A6 TNIP3 KCTD3 SLC35E4 DKK2 MINPP1
KIF2B GABPA NUMB TMEM123 RNF111 CTNNA1 IDE SCML4 TMEM203 RPL36A ZNF84 PODXL PRKAG3 NRGN BCL9 HERC4 ZNF257 FCHO2 SLC5A12 GPR39 ESRP2 ORMDL2 RAD52 CCNYL1 DCLRE1C
KIAA1755 EXOC5 ZNF460 SAMD5 RPS6KA6 JKAMP SUDS3 HENMT1 TARDBP CELF4 NPAP1 ZNF322P1 RBM19 NUSAP1 L3MBTL3 ZNF708 POLE3 NTRK2 GPR63 GABRP FNIP1 C5AR1 IQSEC1 MYLK4 MTERF3
HUS1 ST6GAL2 C1orf162 POU2F1 EXOSC6 CDCA7

Gene set: hsa-miR-509-3-5p
Link: http://www.targetscan.org/cgi-bin/targetscan/vert_70/targetscan.cgi?mirg=hsa-miR-509-3-5p
